Transcription factor: STB5 (Stb5p)
Species: Saccharomyces cerevisiae
Database: TFLink, small-scale evidence

Targets (5):
- YMR315W (uncharacterized protein): chromatin immunoprecipitation array,chromatin immunoprecipitation assay,full identification by RNA sequencing,tag visualisation by enzyme assay [Yeastract]; PMID 15343339, 19712762, 24170807, 30107458
- OSI1 (Osi1p): array technology/partial DNA sequence identification by hybridization,reverse transcription pcr [Yeastract]; PMID 16914749, 29034432, 24170807
- PDR16 (phosphatidylinositol transporter): northern blot [Yeastract]; PMID 24170807, 11943786
- PDR5 (ATP-binding cassette multidrug transporter PDR5): northern blot,reverse transcription pcr [Yeastract]; PMID 25487302, 24170807, 11943786
- GND1 (phosphogluconate dehydrogenase (decarboxylating) GND1): array technology/partial DNA sequence identification by hybridization,chromatin immunoprecipitation array,chromatin immunoprecipitation assay,full identification by RNA sequencing,reverse transcription pcr [Yeastract]; PMID 15343339, 20385592, 25527558, 24170807, 16914749, 30107458
